Fanconi anemia complementation group X
Rattus norvegicus, Rat Genome Database disease ontology annotations

A Fanconi anemia characterized by multiple pregnancy losses and offspring presenting with severe developmental and hematologic abnormalities leading to death in utero or in early life that has material basis in homozygous mutation in the FAAP100 gene on chromosome 17q25.

Identifier: DOID:9009450
Synonyms: FANCONI ANEMIA, COMPLEMENTATION GROUP 10; FANCONI ANEMIA, COMPLEMENTATION GROUP X; FANCX
Parent terms: is a autosomal recessive disease; is a Fanconi anemia
Evidence codes: ISO sequence orthology

Genes annotated directly (1):
- Faap100 (FA core complex associated protein 100): ISO from OMIM
